# membrane fission

Organism: Danio rerio
Source: Gene Ontology annotations
Aspect: biological process
Evidence codes: ISS sequence or structural similarity

A process that is carried out at the cellular level which results in the separation of a single continuous membrane into two membranes.

Genes annotated directly (3):
- spast (spastin): involved in, ISS
- coro1ca (coronin 1Ca): involved in, ISS
- chmp4ba (charged multivesicular body protein 4Ba): involved in, ISS

Further genes annotated to more specific terms (1):
slc25a46

Identifier: GO:0090148
Synonyms: membrane scission
Parent terms: is a membrane organization
Child terms with annotated genes: mitochondrial membrane fission (1)
